microRNA: rno-miR-671
Species: Rattus norvegicus
Database: miRDB v6.0
Method: targets predicted by MirTarget, scored from 50 to 100; a score above 80 is most likely real

Predicted targets, score 80 to 90 (5):
Rcan1, Slc25a34, Morn4, Tes, Tbxt

Transcript models since retired from RefSeq, score 80 or more (1):
NM_001106467
